Disease: combined oxidative phosphorylation deficiency 27
Species: Xenopus laevis
Database: Alliance of Genome Resources disease annotations
Description: A combined oxidative phosphorylation deficiency that has material basis in homozygous or compound heterozygous mutation in the CARS2 gene on chromosome 13q34.
Identifier: DOID:0111489
Synonyms: CARS2-RELATED CONDITION; combined oxidative phosphorylation defect type 27; COXPD27
Parent terms: is a autosomal recessive disease; is a combined oxidative phosphorylation deficiency
Evidence codes: IEA electronic annotation

Associated genes (1):
- cars2.L (cysteinyl-tRNA synthetase 2, mitochondrial L homeolog): implicated via orthology, IEA based on CARS2 (Hsa)
